heme metabolic process
Mus musculus, Gene Ontology annotations

The chemical reactions and pathways involving heme, any compound of iron complexed in a porphyrin (tetrapyrrole) ring.

Identifier: GO:0042168
Synonyms: haem metabolic process; haem metabolism; heme metabolism
Parent terms: is a porphyrin-containing compound metabolic process; is a pigment metabolic process
Child terms with annotated genes: heme biosynthetic process (22); heme oxidation (2); heme catabolic process (6)
Aspect: biological process
Evidence codes: IBA biological aspect of ancestor; IC inferred by curator; IDA direct assay; IEA electronic annotation; IMP mutant phenotype; ISO sequence orthology; ISS sequence or structural similarity

Genes annotated directly (10):
- Hpx (hemopexin): acts upstream of or within, IMP PMID:18556779 | involved in, IBA
- Bdh2 (3-hydroxybutyrate dehydrogenase, type 2): involved in, ISS
- Cyb5r4 (cytochrome b5 reductase 4): acts upstream of or within, ISO PMID:10611283
- Urod (uroporphyrinogen decarboxylase): acts upstream of or within, IMP PMID:11134514
- Slc48a1 (solute carrier family 48 (heme transporter), member 1): involved in, IMP PMID:31571584
- Hmox1 (heme oxygenase 1): acts upstream of or within, IDA PMID:16183037
- Cyp2a5 (cytochrome P450, family 2, subfamily a, polypeptide 5): acts upstream of or within, IDA PMID:16183037
- Hebp1 (heme binding protein 1): acts upstream of or within, IC PMID:12413491; IC PMID:9813049
- Slco1a6 (solute carrier organic anion transporter family, member 1a6): acts upstream of or within, IMP PMID:20644253
- Abcb6 (ATP-binding cassette, sub-family B member 6): involved in, ISS; IEA; ISO

Further genes annotated to more specific terms (26):
Abcc2 Hmbs Hmox2 Abcb10 Alas2 Hnf1a Tmem14c Abcg2 Ugt1a1 Fxn Alas1 Cpox Blvra Slc11a2 Blvrb Ppox Atp5if1 Snx3 Cox15 Cox10 Flvcr1 Fech Uros Pgrmc1 Hemgn
Alad
